Organism: Dictyostelium discoideum
Source: Gene Ontology annotations
Aspect: molecular function
Evidence codes: ISS sequence or structural similarity

Genes annotated directly (1):
- eif2G (translation initiation factor 2 gamma): enables, ISS

GO term: methionyl-initiator methionine tRNA binding
Binding to methionine-initiator methionine tRNA.
Identifier: GO:1990856
Parent terms: is a tRNA binding
